Gene list: PMC7258858 F1
Species: Homo sapiens
Database: Enrichr library PFOCR Pathways 2023
Study: PMC7258858
Set type: genes read from a pathway figure of a published paper
Resource: https://pfocr.wikipathways.org/

Genes (12):
CDK2, PDGFB, FURIN, SI, MMP2, CTSH, DKK4, F2, PIM1, MYB, FOXO1, ENG
